Set: regulation of mitotic spindle checkpoint
Species: Homo sapiens
Database: Harmonizome dataset GO Biological Process Annotations 2025
Description: Any process that modulates the frequency, rate or extent of mitotic spindle checkpoint. (Gene Ontology, GO_1903504)
Link: http://amigo.geneontology.org/amigo/term/GO:1903504
Set type: biological process
Association: gene-biological process associations from curated gene annotations
Measurement: association by literature curation

Genes (8):
- ANAPC15 (anaphase promoting complex subunit 15)
- CCNB1 (cyclin B1)
- CDK5RAP2 (CDK5 regulatory subunit associated protein 2)
- DUSP12 (dual specificity phosphatase 12)
- KNL1 (kinetochore scaffold 1)
- LCMT1 (leucine carboxyl methyltransferase 1)
- PRP4K (pre-mRNA processing factor kinase PRP4K)
- USP44 (ubiquitin specific peptidase 44)
